lens fiber cell development (GO:0070307)
Mus musculus, miEAA, GO Annotations indirect mature

microRNAs (27):
mmu-miR-129-1-3p, mmu-miR-129-2-3p, mmu-miR-129-5p, mmu-miR-136-5p, mmu-miR-181a-5p, mmu-miR-181b-5p, mmu-miR-181c-5p, mmu-miR-181d-5p, mmu-miR-1896, mmu-miR-1971, mmu-miR-1981-5p, mmu-miR-223-3p, mmu-miR-23b-3p, mmu-miR-26a-5p, mmu-miR-3064-5p, mmu-miR-3085-3p, mmu-miR-324-3p, mmu-miR-329-3p, mmu-miR-338-3p, mmu-miR-362-3p, mmu-miR-377-3p, mmu-miR-466f-3p, mmu-miR-466i-3p, mmu-miR-494-3p, mmu-miR-543-3p,
mmu-miR-696, mmu-miR-758-3p
